Set: Eclampsia
Species: Homo sapiens
Database: Harmonizome dataset DisGeNET Gene-Disease Associations
Description: A pre-eclampsia characterized by the presence of seizures. (Human Disease Ontology, DOID_13593)
Link: https://www.disgenet.org/browser/0/1/0/C0013537
Set type: disease
Association: gene-disease associations curated from genetic association studies
Measurement: genetic association by data aggregation from genome-wide association and other genetic association studies

Genes (223):
CD14, SEC14L2, FOSB, FST, HTRA4, ADIPOR2, KLRC2, NXF1, LEP, SYT1, SPATA2, ABCA1, F2R, NPHS2, PDCD1, ADIPOQ, WNK1, IFNGR1, FLNB, IGFBP5, CYP2D6, GIP, ADM, TP53, USO1,
KIR3DL1, ADH5, NOS3, MYDGF, REN, EPHX1, AGT, PPARG, PAX3, ROCK2, COMT, STAT5A, IL1B, LMNA, STAT1, PGF, TAC3, SLC2A1, AQP9, HLA-DQA1, ABO, CD24, IFNG, FOS, PAPPA,
INS, PTGS1, RELA, ANXA5, PLAC1, F2, FGFR4, HLA-A, IL23R, CFH, FAS, MBL2, IL2, SUMO4, VEGFA, EDN2, C19orf33, DGKI, LPL, HLA-C, HLA-B, KISS1R, CD46, CCL2, ANXA2,
ACVR2A, ISG20, FABP4, MMP2, IL17D, DUSP9, F10, KIR2DL1, UCN, IL10, GZMA, HBEGF, LPA, HLA-G, CCN2, TLR2, JUND, ELF5, IL4, TGFB1, MTHFR, ANGPT1, ALB, INO80B, INHBA,
EGF, XIAP, CXCL12, JUNB, F5, IL27, APOE, BRD2, CRP, GSTM1, AVP, CTNNA3, AVPR1A, GEM, ACTB, KIR2DL4, RBP4, KDR, PRKCD, STOX1, CYP11B2, HLA-E, CSF1R, RETN, IL18,
EIF3E, IL18R1, FSHR, ERVW-1, TNFSF11, CD59, CFI, NECTIN4, CYBA, NFATC2, RPL17, NOTCH1, CLIC3, NOTCH2, FASLG, POTEF, THBD, IL1RN, DECR1, NR3C2, INSR, GCM1, IGF2BP2, RPL17-C18orf32, JUN,
LHCGR, GLRX, TAP1, INTS6, SRY, CALR, SNCA, ATP6AP2, HSPA4, S100B, SERPINE1, PAPPA2, AGTR1, CORIN, ENG, GORASP1, TNF, HSD11B2, IL15, AFM, FSTL3, RASSF1, PROS1, MT-CO1, IGF2,
FLT1, EBI3, IL23A, HIF1A, MT-CO2, PTPN2, ACKR3, HLA-DPB1, PSG5, MMP9, IGFBP1, ACE, PROK1, CFAP97, ICA1, TNFRSF11B, EDN1, ESR1, HIF3A, DAP, FOXP3, PTGS2, CXCL8, ILK, TLR4,
CYP2C9, IL6, IL37, PRKCB, WASF2, GPT, KLRB1, CUL3, ADORA2B, BHLHE40, FBN2, ADAM12, WAS, TAP2, MTF1, AQP4, RHD, SORD, IDO1, IL2RA, EBAG9, TXN, CCN1
